Organism: Homo sapiens
Source: ChEA3 tissue library, endocrine glands
Content: genes co-expressed with the factor in samples of this tissue

Co-expressed genes (300):
CREBBP, HUWE1, TCF20, ARHGAP35, DIDO1, SPEN, TRAPPC10, RANBP2, PRRC2B, SCAF11, ATXN1, FER, NF1, ZNF148, KMT2A, HTT, TNRC18, PUM2, PRPF8, PI4KA, UTRN, ARHGEF12, TMEM131, CHD6, SETX,
WDFY3, USP34, ZFYVE9, MPDZ, BLTP1, SPTAN1, MAP3K2, BPTF, RALGAPB, AFDN, DMXL1, ZNF516, SON, STAT3, HECTD4, BICRAL, SETBP1, PATJ, AKT3, GLIS3, CDK13, VPS13D, PIK3R4, PPP6R3, VPS13C,
GOLGB1, PIKFYVE, KANSL1, NCKAP1, SP1, USP32, FAM53B, USP9X, RREB1, CAPN7, MON2, KDM4C, KMT2D, STRBP, PIK3C2A, WWC2, RABGAP1, RAPGEF2, TRAPPC9, HIPK1, MED13L, TMTC2, SMAD4, HECTD1, MARF1,
ARFGEF2, ARID1B, GPR107, DOCK1, PCM1, RNF169, KDM3B, WAPL, ARHGEF17, ZNF740, ZBTB44, TRRAP, GPR75, CEP350, CDC42BPB, PTPRJ, EP300, RGPD8, SIK3, AFF1, CTNND1, MTMR3, FAM186B, ADAR, JADE2,
PDXK, TGOLN2, MYCBP2, NPHP4, PDCD6IP, SZT2, LRP6, ADD1, SPIN1, SH3D19, EIF4B, ZNF507, RIPK1, PJA2, CNOT1, KIAA1671, MACF1, TBC1D5, SCAF8, NR3C2, ARFGEF1, VPS13B, ALMS1, ZNF782, KIAA0753,
BIRC6, RP11-958N24.1, PHF3, GFPT1, PTPRS, BTBD7, HEG1, SLC5A3, UBR3, INO80, HERC3, TNS3, PIK3CB, RALGAPA2, MFHAS1, KMT2C, WDR7, GPBP1L1, FAM168A, RBL2, BMP2KL, APOL4, NR2C2, PURA, DDX3P1,
GCN1, MDN1, TNKS, SPTLC3, NFXL1, SEC24B, GPR135, ATP9A, ZZEF1, TRIP12, SATB1, AHNAK, UBE3A, CLIP4, NBR1, DCDC2B, MAML2, PHF2, HIPK3, KDM5A, SNRNP200, ABLIM1, NIPBL, WDR11, RP11-12J10.3,
TOP2B, SNX19, COPA, PAFAH1B1, BOD1L1, FYCO1, SPECC1L, DNAJC13, PARD3B, ZNF41, CLEC16A, CMTM4, MYO9A, ASAP2, MSL2, DOP1A, MTMR12, CABIN1, TAB2, ATXN1L, SLIT3, CPLANE1, CELSR1, ARHGEF34P, PTPN13,
PHIP, ATRN, ERBIN, PPP4R3B, LRBA, DNHD1, MTR, INTS1, CAMSAP2, TLE3, SART3, TBL1XR1, RPS6KA2, ELK4, NR3C1, DDX17, MAP3K7, ITPRID2, RABGAP1L, RNF38, ERCC6, SMG6, ZNF471, ANKRD13A, SPG11,
GTF2I, GTF3C1, EP400, ATE1, DYNC1H1, KLF13, AKAP11, ALPK1, TCF12, TASOR, RAI1, CTNNA1, CTC-493P15.2, HERC2, TRAK1, ZNF792, FBXL3, USP24, ZC3H7B, FAT4, DENND11, AC006994.1, ZNF142, RGPD5, EPC2,
ATP8B1, NONOP2, DTX3L, EXOC8, SYNE2, ZXDC, COL4A5, PBRM1, NUP98, AGO1, ZNF84, PRRC2A, ARHGEF11, RELCH, DDX18P5, CTD-2553L13.7, STT3B, OMG, HCFC1, SEC16A, UNC13B, PRDM10, PKD1P1, TMEM245, CBX5,
NCOA2, UTP14C, NFAT5, SH3BGRL2, GOLGA3, EPS15, ZSCAN30, GOLGA4, CYFIP1, DLG5, FNDC3A, SHOC2, MED28P3, NOTCH2, NSD1, ZBTB20, PALS1, SORT1, CFLAR, UVSSA, RALGAPA1, XRN2, PHC3, ZFC3H1, NR1D2

Transcription factor: MECP2 (methyl-CpG binding protein 2)
